Organism: Homo sapiens
Source: miEAA, GO Annotations indirect mature

microRNAs (68):
hsa-miR-106a-5p, hsa-miR-106b-5p, hsa-miR-548d-5p, hsa-miR-548ar-5p, hsa-miR-548ah-5p, hsa-miR-6715b-3p, hsa-miR-559, hsa-miR-4796-3p, hsa-miR-548y, hsa-miR-548bb-5p, hsa-miR-548ae-5p, hsa-miR-548w, hsa-miR-26b-5p, hsa-miR-17-5p, hsa-miR-7-5p, hsa-miR-548ap-5p, hsa-miR-4311, hsa-miR-548am-5p, hsa-miR-548ad-5p, hsa-miR-519b-3p, hsa-miR-3908, hsa-miR-548m, hsa-miR-548j-5p, hsa-miR-4766-3p, hsa-miR-548ab,
hsa-miR-548i, hsa-miR-570-5p, hsa-miR-548ai, hsa-miR-20a-5p, hsa-miR-3942-5p, hsa-miR-1297, hsa-miR-128-3p, hsa-miR-519a-3p, hsa-miR-26a-5p, hsa-miR-548a-5p, hsa-miR-8066, hsa-miR-548ay-5p, hsa-miR-548o-5p, hsa-miR-5697, hsa-miR-1252-5p, hsa-miR-6715a-3p, hsa-miR-548aq-5p, hsa-miR-519d-3p, hsa-miR-3148, hsa-miR-519c-3p, hsa-miR-130b-3p, hsa-miR-4465, hsa-miR-548au-5p, hsa-miR-548h-5p, hsa-miR-877-3p,
hsa-miR-93-5p, hsa-miR-548ag, hsa-miR-548as-5p, hsa-miR-6739-5p, hsa-miR-335-5p, hsa-miR-21-5p, hsa-miR-4703-5p, hsa-miR-548c-5p, hsa-miR-548n, hsa-miR-548ak, hsa-miR-20b-5p, hsa-miR-526b-3p, hsa-miR-3611, hsa-miR-4496, hsa-miR-548ba, hsa-miR-548b-5p, hsa-miR-3609, hsa-miR-183-5p

microRNA set: pentose transmembrane transport (GO:0015750)
